Disease: hypospadias 2, X-linked
Species: Homo sapiens
Database: GenCC gene-disease validity submissions
Identifier: MONDO:0010423

Genes (1):
- MAMLD1 (mastermind like domain containing 1): strong (x-linked, Ambry Genetics); strong (x-linked, Labcorp Genetics (formerly Invitae)) PMID:182107 PMID:183443; strong (x-linked, G2P) PMID:17086185; strong (x-linked, PanelApp Australia) PMID:26815876 PMID:31555317
